Relations of Homo sapiens TSPAN33 in curated interaction databases, through Pathway Commons

TSPAN33 interacts with ACTA1 (BioGRID) [PMID 33961781]; ACTN3 (BioGRID) [PMID 33961781]; ADAM10 (IntAct/BioGRID) [PMID 23091066, 26686862]; ANKRD13A (BioGRID) [PMID 33961781]; ATP2A1 (BioGRID) [PMID 33961781]; CD99L2 (BioGRID) [PMID 33961781]; CHRM2 (IntAct/BioGRID) [PMID 28298427]; CISD2 (IntAct/BioGRID) [PMID 32296183]; CKM (BioGRID) [PMID 33961781]; CKMT2 (BioGRID) [PMID 33961781]; CLDN7 (IntAct/BioGRID) [PMID 32296183]; COQ9 (IntAct/BioGRID) [PMID 32296183]; CRYAB (BioGRID) [PMID 33961781]; DARS2 (IntAct/BioGRID) [PMID 32296183]; DDR1 (BioGRID) [PMID 33961781]; DES (BioGRID) [PMID 33961781]; DPY19L3 (BioGRID) [PMID 33961781]; ERGIC3 (IntAct/BioGRID) [PMID 32296183]; EZR (IntAct/BioGRID) [PMID 28514442]; FAM209A (IntAct/BioGRID) [PMID 32296183]; GAD2 (IntAct/BioGRID) [PMID 32296183]; GJA8 (IntAct/BioGRID) [PMID 32296183]; GORAB (IntAct/BioGRID) [PMID 32296183]; GPR152 (IntAct/BioGRID) [PMID 32296183]; GPX8 (IntAct/BioGRID) [PMID 32296183].
TSPAN33 interacts with HBA1 (BioGRID) [PMID 33961781]; HBA2 (BioGRID) [PMID 33961781]; KCNK5 (IntAct/BioGRID) [PMID 32296183]; KLK6 (IntAct) [PMID 32814053]; LDB3 (BioGRID) [PMID 33961781]; LHFPL5 (IntAct/BioGRID) [PMID 32296183]; LMNA (BioGRID) [PMID 24623722]; MFF (IntAct/BioGRID) [PMID 32296183]; MGST3 (IntAct/BioGRID) [PMID 32296183]; MSN (IntAct/BioGRID) [PMID 26186194, 28514442]; MTIF3 (IntAct/BioGRID) [PMID 32296183]; MYADM (BioGRID) [PMID 33961781]; MYBPC1 (BioGRID) [PMID 33961781]; MYBPC2 (BioGRID) [PMID 33961781]; MYH1 (BioGRID) [PMID 33961781]; MYH13 (BioGRID) [PMID 33961781]; MYH2 (BioGRID) [PMID 33961781]; MYH4 (BioGRID) [PMID 33961781]; MYH7 (BioGRID) [PMID 33961781]; MYH8 (BioGRID) [PMID 33961781]; MYL1 (BioGRID) [PMID 33961781]; MYL11 (BioGRID) [PMID 33961781]; MYOM1 (BioGRID) [PMID 33961781]; MYOM2 (BioGRID) [PMID 33961781]; NEB (BioGRID) [PMID 33961781].
TSPAN33 interacts with NEMP1 (IntAct/BioGRID) [PMID 32296183]; PDZD11 (IntAct/BioGRID) [PMID 26186194, 28514442, 33961781]; PLEKHA7 (IntAct/BioGRID) [PMID 26186194, 28514442, 33961781]; PLEKHO1 (IntAct/BioGRID) [PMID 32296183]; PYGM (BioGRID) [PMID 33961781]; RELL2 (IntAct/BioGRID) [PMID 32296183]; SHISA4 (IntAct/BioGRID) [PMID 32296183]; SIT1 (IntAct/BioGRID) [PMID 32296183]; SLC35C2 (IntAct/BioGRID) [PMID 32296183]; SPINT1 (IntAct/BioGRID) [PMID 32296183]; TMEM106C (IntAct/BioGRID) [PMID 32296183]; TMEM45B (IntAct/BioGRID) [PMID 32296183]; TNNC2 (BioGRID) [PMID 33961781]; TNNT3 (BioGRID) [PMID 33961781]; TTN (BioGRID) [PMID 33961781]; VKORC1L1 (BioGRID) [PMID 33961781].